CHN2 (Homo sapiens): relations recorded in curated interaction databases

CHN2 interacts with ALS2 (IntAct/BioGRID) [PMID 32203420]; ANKK1 (IntAct/BioGRID) [PMID 32296183]; BAG6 (IntAct/BioGRID/HPRD) [PMID 16169070]; CHN1 (IntAct/BioGRID) [PMID 28514442, 33961781]; ELMO2 (BioGRID) [PMID 32203420]; ERBB3 (IntAct/BioGRID) [PMID 16273093]; GAR1 (BioGRID) [PMID 32203420]; HMGB2 (BioGRID) [PMID 32203420]; MGA (BioGRID) [PMID 32203420]; NCK1 (IntAct/BioGRID) [PMID 32203420, 32296183]; NCK2 (IntAct/BioGRID) [PMID 32296183]; NHERF2 (BioGRID) [PMID 32203420]; PTGDS (IntAct/BioGRID) [PMID 28514442]; QPCTL (BioGRID) [PMID 32203420]; RAC1 (IntAct/BioGRID/HPRD) [PMID 11278894, 16628218, 32203420]; RACGAP1 (HPRD) [PMID 11278894]; RADIL (IntAct/BioGRID) [PMID 32203420]; RANBP3 (IntAct/BioGRID) [PMID 25814554]; RB1 (IntAct/BioGRID) [PMID 25814554]; RNF113A (BioGRID) [PMID 35819319]; SENP8 (IntAct/BioGRID) [PMID 32296183]; SHF (BioGRID) [PMID 32296183]; SMARCD1 (IntAct/BioGRID) [PMID 25814554]; SUMO2 (IntAct) [PMID 16169070]; TGFBR1 (BIND/HPRD) [PMID 15761153].
CHN2 interacts with TP53RK (IntAct/BioGRID) [PMID 25814554]; ZYX (BioGRID) [PMID 32203420].